Organism: Homo sapiens
Source: miEAA, miRTarBase mature

microRNAs (5):
hsa-miR-1-3p, hsa-miR-98-5p, hsa-miR-335-5p, hsa-miR-532-5p, hsa-miR-223-3p

microRNA set: CXCL2
